GO term: cytoplasmic pattern recognition receptor signaling pathway
Species: Xenopus laevis
Database: Gene Ontology annotations
Description: The series of molecular signals initiated by the binding of a ligand from another organism to a cytoplasmic pattern recognition receptor (PRR). PRRs bind pathogen-associated molecular pattern (PAMPs), structures conserved among microbial species.
Identifier: GO:0002753
Synonyms: cytoplasmic pathogen receptor signaling pathway; cytoplasmic pattern recognition receptor signalling pathway; cytoplasmic PRR signaling pathway; cytosolic PAMP receptor signaling pathway; cytosolic pattern recognition receptor signaling pathway
Parent terms: is a pattern recognition receptor signaling pathway; is a intracellular receptor signaling pathway
Child terms with annotated genes: nucleotide-binding domain, leucine rich repeat containing receptor signaling pathway (3)
Aspect: biological process
Evidence codes: ISS sequence or structural similarity

Genes annotated directly (1):
- tifa.S (TRAF-interacting protein with forkhead-associated domain S homeolog): acts upstream of or within, ISS

Further genes annotated to more specific terms (3):
ripk2.L, ripk2.S, xiap.L
